microRNA set: mir-128
Organism: Sus scrofa
Source: miEAA, miRBase Family precursor

microRNAs (2):
- ssc-mir-128-1
- ssc-mir-128-2
